CASQ1 (Homo sapiens): relations recorded in MSigDB transcription factor motif sets

CASQ1 has its expression controlled by CEBPB; LEF1; MAZ; MEF2A; MYOD1; MYOG; SP1; SRF; TCF3; YY1.